NFIC (nuclear factor I C)
Homo sapiens, ChEA3 tissue library, other lower GI

Content: genes co-expressed with the factor in samples of this tissue

Co-expressed genes (300):
BRD4, ANKRD11, RAB13, SMARCA4, EIF2S2, PDAP1, BRD3, TCF25, NMT1, MOB3A, DDX27, ABCF1, SCAMP4, GATD1, YIPF2, HNRNPM, CD63, BSG, PI4KB, LTBR, HM13, EMX2, SYF2, EIF5B, RPS28,
TMA7, PRPF6, GADD45GIP1, KDELR1, CDK11B, ZRSR2, DYNLRB1, TBCA, PET100, ENTREP3, ATP5ME, OST4, DYNC1I2, LDLRAD2, GNPTG, NHERF2, GOLGA2, GTF2F1, PFDN1, NRDE2, NSRP1, LSM12, PIAS4, CIRSR, C1orf35,
MAP2K7, EIF4E2, METAP2, OTUB1, TCOF1, INO80B, MRPL41, TRAPPC5, MAPK9, NDUFV3, CCDC174, MED25, KNOP1, NDUFA3, SSBP3, RTF1, SNRNP35, RPL38, HMG20B, RBM10, SERF2, SNX22, PPP2R1A, UQCRQ, SURF6,
HSPBP1, EIF3CL, ERICH1, ZDHHC24, SFSWAP, RFX1, FAM193A, RPL36AL, HSF1, MIF, FAM234A, KRTCAP2, FAAP20, CSTB, ENKD1, EIF1, VPS28, FKBP2, ATP5F1D, EDF1, ORAI2, CIAO3, E4F1, UBXN11, SSR4,
SHARPIN, GARRE1, TIMM44, PIDD1, CHMP2A, SNRNP27, WDR13, TECR, CSNK2B, POLR2J3, CTDNEP1, UQCR10, SELENOS, RAD9A, RPL27A, MRNIP, METTL26, RPL37, ZBTB7A, VKORC1, NUDC, COX7C, CLPTM1L, CERCAM, ATP5MF,
TUBGCP2, PELP1, PHYHD1, MESD, ZNHIT1, S100A11, NPRL3, CFDP1, CDC37, ATP5IF1, SPOUT1, PPDPF, GPX4, TMCO1, SRP14, BANF1, COPE, ELOB, CWC25, DMWD, UPF2, MRPS21, MRPS15, RHBDD3, NAPA,
PMS2P1, SF3B4, POLR2I, GNAI2, RELA, PHPT1, SOX4, U47924.6, RPS15, RPL36, POLR1C, POLR2L, RBM34, TMEM134, SLC75A1, POLR2J, SEM1, WDR70, CETN2, TMA16, RMND5B, PNKP, EMC10, CWF19L2, TMEM258,
FAU, ECI1, PPP1R37, TELO2, TRMT112, COMMD4, CHLSN, SH3BGRL3, COX5B, NR1H2, XRCC1, NDUFS5, UQCR11, PDCD11, BORCS8, PSMC3, SLC35H1, HSPB1, SSU72, PSENEN, MED19, DALRD3, DENND6B, MPHOSPH8, NAGK,
SELENOW, YIPF3, KXD1, RALY, S100A13, DNMT1, MRPL57, RFXANK, FRG1, CUEDC1, STUB1, SYAP1, ROMO1, NARF, RUVBL2, DDA1, COX6B1, MRPS26, PQBP1, RPS27L, DYNC2I1, BLOC1S1, CENPB, EMC3, NDUFB9,
HYAL2, SNU13, GNB2, MTG2, MAP1S, SMARCC2, AIRIM, UBL5, EIF3J, NDUFB4, COX7A2, U2AF1, CKAP4, POLR3H, MNT, TMUB2, TPPP3, ARF5, NDUFA13, P3H4, SRRM1, TMED9, NDUFC1, ID3, NDUFA2,
PSMG3, SEZ6L2, COQ4, NDUFS8, HMGB1P5, RBM8A, GABARAP, CMTM7, S1PR2, PLEKHM2, COX4I1, IGHMBP2, PDCD5, MAN1B1, PLOD3, CD99, ATP5MC2, PA2G4, KIF22, CICP27, PFDN2, YJU2B, PEDS1, CRIP2, TAF6,
BSCL2, ARHGAP1, NELFA, MRPL52, H2AJ, VPS35L, TBC1D10B, RPL34, PTCD1, SFI1, NKAP, RP11-449H3.3, SLC38A7, GSTP1, PTPA, CRTC1, FBXL18, AP3D1, SPPL2B, NME3, COPS6, TCEAL9, CTC-260F20.3, GPS2, HARS1
